microRNA set: molybdopterin cofactor binding (GO:0043546)
Species: Mus musculus
Database: miEAA, GO Annotations indirect mature

microRNAs (1):
mmu-miR-340-5p
